# Epilepsy With Febrile Seizures Plus

Organism: Homo sapiens
Source: Enrichr library GeDiPNet 2023
Set type: genes associated with a disease
Resource: http://gedipnet.bicnirrh.res.in/

Genes (10):
- SCN9A (sodium voltage-gated channel alpha subunit 9)
- SCN1A (sodium voltage-gated channel alpha subunit 1)
- SCN2A (sodium voltage-gated channel alpha subunit 2)
- SCN1A-AS1 (SCN1A and SCN9A antisense RNA 1)
- GABRD (gamma-aminobutyric acid type A receptor subunit delta)
- ADGRV1 (adhesion G protein-coupled receptor V1)
- SCN1B (sodium voltage-gated channel beta subunit 1)
- STX1B (syntaxin 1B)
- HCN1 (hyperpolarization activated cyclic nucleotide gated potassium channel 1)
- GABRG2 (gamma-aminobutyric acid type A receptor subunit gamma2)
